DAZAP2 (Homo sapiens): relations recorded in MSigDB transcription factor motif sets

DAZAP2 has its expression controlled by GABPB1; SP1; SREBF1.